15546871-Table1S
Homo sapiens, Harmonizome dataset GeneSigDB Published Gene Signatures

Study: PMID:15546871
Link: http://genesigdb.org/genesigdb/signaturedetail.jsp?signatureId=15546871-Table1S
Set type: PubMedID
Association: gene-PubMedID associations by PubMedID of publication reporting gene signature
Measurement: association by data aggregation

Genes (541):
ACADM, ACADSB, ACOT2, ACP6, ACSL1, ACSM3, ACTA2, ACTB, ACTG1, ADH1A, ADIPOR2, AKR1C3, AKT2, ALAS2, ALB, ALCAM, ALDH1A1, ALDH7A1, ALDOA, AMBP, AMZ1, ANGPTL3, ANKRD12, ANXA2, ANXA5,
AP3S2, APBA3, APCS, APLP2, APOA2, APOA4, APOA5, APOC2, AQP8, ARF4, ARHGDIA, ARID3A, ARL6IP1, ARPC1B, ARRDC3, ASAH1, ASB16, ATOX1, ATP1B1, ATP5MC3, ATP6V0C, ATP9A, AUH, AURKB, B2M,
BCL2L1, BIRC5, BMF, BPHL, BTG1, BTG2, C1R, CA1, CA2, CA3, CALM1, CALR, CANX, CAP1, CARMIL2, CAT, CCN2, CCP110, CCT7, CD14, CD38, CD63, CDH15, CDH3, CDK1,
CDKN1A, CDO1, CEBPB, CEL, CELA1, CELA2A, CELA3B, CES1, CFL1, CFLAR, CHIC2, CKS1B, CLIC4, CLPS, CLPTM1L, COA3, COMMD8, CPA1, CPB1, CSAD, CSPP1, CSRP1, CTH, CTRB1, CTRL,
CTSL, CXCL12, CYB5B, CYFIP2, CYP2F1, CYP2U1, CYP4A11, CYP4V2, CYP51A1, DCTN2, DDAH1, DDX39A, DDX5, DEK, DHRS3, DMBT1, DMGDH, DMWD, DNAJB6, DNM2, DPP3, DTX3, DUSP22, DUSP6, DYNC2I2,
DYNLT1, ECHS1, EEF1B2, EEF1D, EFNB1, EGR1, EIF2AK1, EIF2S3, EIF3B, EIF4A1, EIF4A2, ELK3, ELL2, ELOVL5, ELOVL6, EMC3, EMCN, ENAH, ENO1, ENPP3, ENTPD5, EPHX2, ERAP1, ERG28, ERO1A,
ERRFI1, ETFB, ETS2, F7, FAABTP, FABP1, FAH, FAM107B, FBXO21, FBXO3, FDFT1, FDPS, FGL1, FKBP11, FKBP4, FMO2, FMO3, FN1, FNDC3B, FOXA3, FSAF1, FUBP1, FUCA1, FXYD1, FZD4,
GAB1, GABARAPL1, GALK1, GALM, GAS2, GCK, GDPD5, GLO1, GLRX5, GNB2, GNMT, GORASP2, GOT1, GPX8, GRB2, GRN, GSS, GSTA1, GSTA2, GSTA3, GSTM1, GSTM2, GSTP1, GSTT1, H2AZ1,
H3-3A, HACD3, HACL1, HAGH, HAO2, HDAC5, HEBP1, HEXIM1, HGD, HIBADH, HMG20A, HMGB2, HMGCS1, HMGCS2, HNRNPA1, HNRNPA3, HNRNPAB, HPGD, HSD3B1, HSP90AA1, HSP90B1, HSPA13, HSPH1, ID1, ID2,
IDH1, IDI1, IER2, IFITM2, IFRD1, IGF1, IGFBP1, ING1, INSIG2, IRF2BP1, ITIH3, ITM2B, JPT1, KANSL1, KCTD6, KLF3, KLK1, KNL1, KPNA2, KRR1, KRT18, KRT23, KRT8, KYAT3, LACTB2,
LAMP2, LCN2, LDHA, LGMN, LIPC, LITAF, LMBRD1, LMNA, LONP2, LRRC49, LRRC59, LTAP1, LYZ, MAD2L1, MAGED2, MAL2, MANF, MAPRE1, MAT1A, MAU2, MBNL2, MDH1, MDK, MED1, MED28,
MIGA2, MORF4L1, MORF4L2, MPP1, MSL3, MSMO1, MSRB1, MTDH, MVP, MYL12B, MYL6, MYO6, NAP1L1, NCKAP1, NDFIP1, NDRG2, NDUFV3, NECTIN2, NEDD4L, NFKBIA, NFKBIZ, NME1, NPM1, NR4A1, NUDT4,
ODC1, OGFOD2, OPA1, OS9, OSTC, P4HB, PA2G4, PAH, PAOX, PCCA, PCK1, PCNA, PDXP, PECR, PFN1, PGRMC1, PHB2, PHYH, PIGR, PIK3C3, PIM3, PIPOX, PKDCC, PLEKHG3, PLIN2,
PLS3, PNLIP, PNLIPRP1, POC1B, POGZ, POLR1D, PON1, POR, PPA1, PPIE, PPP1R12C, PPP1R14B, PRDX4, PRELID3B, PRKCB, PRKRA, PROS1, PRPS2, PRR14, PRSS1, PRSS2, PRSS3, PSMA6, PSMB5, PSMD8,
PTBP1, PTK2, PTMA, PTPN2, PTPN6, PTPRZ1, PXDN, QDPR, RAB1A, RAB34, RAB3GAP2, RACGAP1, RACK1, RAN, RANGAP1, RASSF3, RBM3, RCAN1, RCL1, RCOR1, RDH10, RDH16, REG1A, REG1B, REG3A,
REXO2, RIDA, RNASE1, RNASE4, RNF130, ROMO1, RPA1, RPL10, RPL11, RPL12, RPL13A, RPL17, RPL18, RPL18A, RPL19, RPL29, RPL3, RPL39, RPL7, RPL7A, RPL8, RPL9, RPLP0, RPLP1, RPS10,
RPS11, RPS12, RPS15A, RPS16, RPS19, RPS20, RPS24, RPS28, RPS3, RPS4X, RPS5, RPS7, RPS8, RPS9, RPSA, RUFY3, S100A10, SAA2, SAP18, SAT1, SC5D, SCP2, SDHA, SDS, SELENBP1,
SEPHS2, SERBP1, SERPINA1, SERPINA6, SERPINI2, SFPQ, SGK1, SIRT3, SLC15A4, SLC16A1, SLC25A22, SLC27A2, SLC35A3, SLC35B1, SLC38A2, SLC38A4, SLC4A4, SLC6A6, SLMAP, SLU7, SMARCD1, SMN1, SORD, SORT1, SPARC,
SPC25, SPCS2, SPP1, SPTBN1, SQLE, SQOR, SRPRA, SRSF3, SRSF5, SRSF6, SSR2, STAT5A, STBD1, STUB1, SULT1D1P, SUMO3, SUSD2, TAB2, TAT, TBC1D10B, TCEAL8, TCEAL9, TEX2, TFDP1, TGIF1,
TGM2, TIPARP, TLCD2, TMBIM6, TMED10, TMEM109, TMEM204, TMEM234, TMEM59, TMEM97, TMSB4X, TOMM20, TOP2A, TP53INP1, TPI1, TPM1, TPM3, TPRKB, TRAPPC1, TRAPPC13, TRAPPC6A, TRIB1, TRIM13, TRO, TSC22D1,
TSPAN12, TSPAN31, TSPO, TTR, TUBA1B, TUBA1C, TUBA4A, TUBB, TUBB2A, TUBB2B, TULP2, TXNRD3, UBB, UBR4, UBR5, UCP2, UGP2, UGT1A6, UGT2B10, UMOD, UOX, UQCC4, UQCRH, URB2, VBP1,
VCAM1, VDAC2, VIRMA, VKORC1, VMP1, WDR1, WNT3A, WWP1, XIST, YEATS4, YWHAQ, YWHAZ, ZBTB17, ZC3H4, ZG16, ZNF608
